# hlh-30 (Helix-loop-helix protein 30)

Organism: Caenorhabditis elegans
Source: ChIP-Atlas target genes
Method: ChIP-seq peaks within 1 kb of the transcription start site, averaged over public experiments; at most 1,000 genes are listed

Genes ranked by mean peak score (1000):
iff-2, F54C9.14, tasp-1, rnf-113, K01G5.10, epg-9, ztf-7, F07H5.13, epg-7, rab-18, par-2, kbp-4, gpap-1, scpr-1, Y57G11C.5, mtm-3, C18B12.4, rab-7, mex-1, W03C9.5, imb-3, gsp-2, F56C9.10, lgg-2, mai-2,
B0546.4, T28B8.1, tos-1, oga-1, lgg-1, epg-6, C33A11.2, zfp-3, haf-9, F19B10.1, C36E6.2, atg-9, tag-340, nhl-2, cdk-7, ipla-2, tbc-14, jtr-1, Y77E11A.7, epn-1, rpl-15, K11H12.8, K11H12.1, simr-1, C06A5.3,
mif-4, ipla-6, ppm-2, eor-2, F17H10.1, nxf-1, C15H11.11, cbp-1, sax-1, tmem-24, R11G1.2, gldi-8, ubxn-3, malt-1, ceh-38, F58D5.5, maa-1, C18D11.3, gar-2, F47D12.9, mask-1, rfc-4, lin-23, eef-1A.1, bet-2,
let-70, klc-1, atg-7, met-1, C43E11.12, rnf-1, ints-1, rps-3A, ifet-1, unc-108, H05C05.2, unc-16, ZK1098.12, F40F4.7, pqn-70, puf-9, atat-2, panl-3, arl-5, rps-19, hsr-9, atg-18, Y59A8B.24, abhd-5.2, lsm-6,
slrp-1, immp-1, gbf-1, T26A8.4, pdtf-1, Y54G11A.2, Y44E3A.1, acl-4, zip-2, cfim-2, spin-4, rsp-3, Y97E10AR.6, mbk-1, Y71H2AM.3, K06H7.2, Y39G10AR.11, cls-2, R107.5, F38B7.3, F38B7.17, cox-5A, rpl-3, phaf-1, cup-14,
ndub-8, rpl-14, K02A6.3, D2005.4, D2005.3, xpo-1, uvs-1, ttc-4, cdc-14, C17G10.13, C17G10.1, cnk-1, nhr-35, par-5, M117.3, F21C10.10, gmeb-1, F26F2.7, dpy-23, hsp-6, C37H5.5, eef-1A.2, rbg-1, plp-2, dpsm-1,
W09G3.8, eif-2Bgamma, ska-3, rps-12, crh-1, rab-14, nipi-3, rps-14, epg-4, Y105C5A.1272, Y105C5A.1268, hil-7, kola-3, eif-3.H, C41D11.3, tub-2, Y71G12A.5, rme-4, W09C5.12, C18B2.4, wwp-1, icd-2, ntl-2.1, rab-1, C39F7.5,
rpl-35, T02E1.2, gid-8, mans-3, rab-5, nmat-2, tra-3, dld-1, nspg-9, glit-1, dnj-14, drap-1, lin-28, taf-10, K03B4.2, egl-17, K04F10.7, lin-49, Y97E10AR.1, csb-1, F53H4.4, vps-25, mog-4, W02C12.2, M04B2.7,
cdc-48.1, ndk-1, cert-1, C09E9.1, frm-10, C06B3.7, C06B3.6, din-1, ubql-1, pdi-3, epc-1, Y111B2A.12, ddx-17, aip-1, pcf-11, atg-3, Y55F3AM.9, mrp-5, sop-2, srh-2, R05D7.2, aak-2, ZK637.4, ZK637.14, hda-6,
F41H10.4, nurf-1, serp-1.1, gei-4, trpp-9, siah-1, allo-1, ubq-1, nhl-3, tyr-3, hint-1, F21C3.7, ZC443.3, ZC443.2, rpl-12, lin-54, F54B11.5, hsp-3, C15H9.5, pmk-2, nhr-32, set-4, mif-3, F13G3.10, ZK1248.17,
H41C03.3, spcs-3, K12H4.5, K12H4.3, mstr-1, B0286.1, mdt-6, Y57E12AL.6, Y57E12AL.1, tom-1, asd-1, ubc-7, F55H12.7, T10B11.6, rbr-2, cnnm-2, R04E5.9, cye-1, rpl-18A, cyc-2.1, Y17G9B.5, lact-9, iscu-1, swsn-3, trap-3,
sec-61.B, rgs-1, pqn-21, R05D7.1, eel-1, snf-10, egg-5, rpl-10a, Y71F9AL.9, mob-2, hlh-30, K10B3.5, rpl-11.2, eif-3.I, abtm-1, C35E7.9, hlh-11, oaz-1, Y25C1A.8, ucr-2.1, nmat-1, F23A7.1, bed-1, M02D8.3, vps-32.1,
icd-1, C56C10.7, R13A5.7, aakb-2, Y47D3A.14, rps-23, dpm-3, alh-8, nduf-2.2, dlc-1, pole-3, C49C3.15, C16H3.3, cebp-1, Y57G11C.8, F43G6.8, tufm-2, exoc-7, K12H4.6, mars-1, F58B3.6, ubc-6, grl-26, aka-1, snr-4,
F13C5.2, K02E2.11, cdgs-1, F22F7.7, F17C11.4, fkh-7, rps-28, Y41D4B.4, spk-1, rheb-1, B0464.9, npp-8, uggt-1, Y105C5A.1, bra-1, imp-2, enpl-1, F17E5.2, M01H9.3, acs-2, mxl-3, nra-2, lin-53, gcy-33, cpr-9,
nhr-1, twf-2, dnj-13, F54D5.9, pfs-2, agl-1, calu-1, sym-4, F02E9.5, set-16, drr-2, spr-1, snap-1, set-21, rpl-7A, egl-4, lin-66, sld-2, larp-5, dpy-27, C06A1.6, T27A8.7, hsp-12.3, F38E11.9, rbg-2,
T22C1.12, crt-1, R11.4, hsp-60, Y22D7AL.10, evl-14, dcn-1, rps-3, eas-1, sna-3, klp-6, egl-30, T28B11.1, C53H9.4, let-526, F48C1.3, acs-13, rps-13, nfx-1, daf-14, Y54G2A.26, fmo-5, unc-37, gld-2, snrp-3,
snx-1, Y87G2A.18, Y87G2A.1, lbp-9, C04A11.5, nog-1, T07A9.15, myrf-2, vha-14, E01G4.3, top-2, npp-3, gcl-1, pqn-87, cmtr-1, F44E5.4, rpl-22, ify-1, ZK1290.5, tmed-1, lex-1, sec-61.G, ruvb-2, T22D1.18, tex-2,
F32D8.7, F32D8.13, lin-9, F26F12.3, trap-2, ile-2, pir-2, C05C10.3, tim-1, Y75B8A.23, ins-13, Y54G2A.45, rpn-13, let-767, C56G2.9, eelo-2, fzr-1, R12E2.13, daf-15, zyg-11, frm-5.2, cku-80, Y18D10A.4, R07E5.7, ppfr-1,
ZK688.7, T22C1.11, W06H8.6, plrg-1, rps-10, nhr-48, tmem-39, C09B7.2, rsp-8, B0284.3, skr-19, unc-14, tag-325, klp-13, pkhm-2, wdr-23, nonu-1, F26A1.1, Y34D9A.8, cash-1, nlp-4, F59C6.18, sec-15, cct-7, T10B5.4,
C28G1.2, wip-1, larp-1, pqn-53, mboa-2, akt-2, R119.5, tag-196, pccb-1, cox-6B, nduc-2, Y71H2AM.20, swsn-1, Y39B6A.43, col-181, mcrs-1, atp-1, mig-38, lin-15B, slmp-1, F40F11.3, rbm-39, jun-1, C16D2.1, rpl-7,
rab-11.1, rad-54.L2, C27B7.2, eat-16, hmg-1.2, K07E3.4, utp-20, Y53G8AM.2, fbxb-58, ced-7, fbxl-2, exoc-8, aat-3, Y105E8B.7, F21D5.7, F21D5.6, sir-2.2, ppat-1, cct-8, Y55F3AR.2, ins-39, F13E6.1, mlk-1, nfki-1, mnk-1,
fld-1, dnj-29, ndua-2, K05C4.7, F56H9.2, mrck-1, pdi-6, gsy-1, spc-1, rpa-2, mrps-18A, iglr-2, ZC262.2, Y80D4G.2, B0513.4, C35E7.4, C35E7.12, gldi-2, C14A11.2, hat-1, M03C11.3, fbxa-24, ftn-2, swp-1, rpl-23,
atg-16.1, crh-2, gob-1, vdac-1, R05G6.5, npp-20, hxk-3, lin-7, Y54G11A.9, Y54G11A.17, elof-1, ZK632.10, B0511.11, rga-1, rbc-2, aars-1, ndua-8, Y54F10AM.15, scav-3, Y49E10.21, ntl-3, mif-1, sdha-1, rocf-1, pqn-71,
his-37, C50F4.6, F10D7.5, F40B5.2, klp-18, cogc-2, F53A2.9, miz-1, rps-20, epg-8, ekl-4, Y105E8A.14, tre-1, dad-1, denn-4, rskn-2, rpn-9, T06D8.9, lit-1, syf-2, rpl-18, K04G7.1, hmgr-1, F08F8.9, F08F8.10,
sqv-8, ZK1307.9, F09C8.2, C49C3.7, C18F10.7, tag-52, pab-2, fahd-1, ZK688.5, hmg-11, clec-140, T05A7.6, zip-1, C54G4.7, moe-3, nhr-68, H12C20.7, ZK632.11, nhr-66, pigm-1, panl-2, F31E3.12, B0491.6, prp-8, bath-42,
rme-1, twk-48, C05C10.7, sqd-1, sec-61.A, rps-18, nrde-2, atad-3, nhr-49, C09H10.5, ZK154.4, F22D3.4, unc-73, twk-5, snrp-40.1, natb-1, hpo-11, abhd-12, F08G12.3, Y54G11A.7, lin-36, bag-1, Y105C5B.9, pqn-51, K11D12.14,
rpn-3, hsp-110, Y55B1AR.2, atf-4, T04C10.11, pek-1, F18G5.6, atx-2, ecps-1, pes-5, C14B9.3, tbc-1, flwr-1, pcrg-1, E04F6.6, rps-15A, polh-1, cpi-2, Y43F8C.3, lron-10, hpr-9, C26H9A.3, eef-2, clsp-1, F55C5.17,
K08F11.1, C17E4.10, rpl-5, col-38, snt-2, rps-29, flcn-1, smg-1, haps-1, set-26, tsr-2, Y71H2B.8, vps-13D, spe-46, hgo-1, cyn-4, copz-1, T07E3.4, mdt-26, ift-43, fut-3, cas-1, taf-12, Y52B11A.19, R05D3.6,
nol-10, cec-5, eif-3.C, did-2, etfb-1, pabp-2, marc-3, vps-72, C17E4.11, dhhc-3, ZC506.1, ipla-3, sre-23, T28F4.8, dap-1, madf-9, acer-1, knl-2, sucl-1, F25H9.7, ppcd-1, acdh-9, F28A10.13, scpl-3, ubc-25,
gdi-1, F54F2.6, nssp-45, ccch-1, mekk-3, C56A3.5, C56A3.4, mek-1, R01B10.3, sms-2, gta-1, arr-1, cts-1, C27C12.4, C27C12.1, C09E7.7, pisy-1, dhs-25, D1005.4, D1005.10, attf-2, F09G2.2, B0205.9, seip-1, K01A2.10,
hphd-1, Y87G2A.25, T04D3.8, wshc-2, mpk-2, lgc-25, Y71G12B.13, snb-1, mob-3, F13C5.1, cyp-13A8, vha-8, C17H12.2, abcf-2, Y39E4B.6, T27E9.2, his-72, F13H8.2, C34C12.8, azin-1, ife-2, hrpu-1, pqn-20, rplp-2.1, etfm-1,
bed-2, snx-17, eef-1G, ctf-4, T13C5.6, C14F11.7, vps-39, rpl-41.2, rpl-41.1, gnrr-1, lin-40, ntl-11, spe-15, F08G2.5, T27A3.8, trap-1, paqr-2, nhr-133, mrpl-37, lin-38, coel-1, Y53G8AM.8, cyp-33C7, cyp-33C6, atf-6,
erd-2.1, tbc-11, pifk-1B, set-1, Y55B1BL.2, Y55B1BL.1, cey-1, tba-2, C47B2.2, nhr-56, fust-1, rpl-13A, lias-1, pmt-1, F53A3.7, Y56A3A.33, C35B8.3, xbp-1, F20D6.10, rplp-0, pdl-1, W05H12.4, F26H9.5, C01A2.1, fcho-1,
alh-6, Y43F8B.2, Y47H9C.12, tag-294, rps-15, F36A2.9, dsh-2, T09F3.2, wapl-1, htz-1, asb-2, ZK632.9, vha-12, vps-60, his-74, F41E6.15, mrps-28, atg-16.2, riok-1, cept-2, mig-5, cct-1, txt-4, F33H2.8, F33H2.3,
aqp-10, ints-8, ZK622.4, pqn-59, chd-7, unc-60, eef-1B.1, cnb-1, aco-2, F55C10.5, F53E2.2, F46H5.2, C14B1.3, swsn-7, cgh-1, C07H6.9, atgp-2, lea-1, thoc-7, rpl-29, gmps-1, cap-2, nra-3, rpt-2, aps-1,
algn-5, Y45G5AM.9, rps-17, pals-31, F48G7.10, nhr-47, dnj-19, chst-1, C41C4.9, myrf-1, sre-13, W01C8.5, K02C4.2, Y62E10A.3, rpl-37A, bop-1, rps-24, num-1, T07A9.14, rcat-1, fbxa-90, efl-1, gst-27, gst-26, atg-13,
hrg-1, Y57G11C.22, hrpa-1, F53C11.5, mek-5, clec-126, spig-12, C37A2.8, T11G6.5, nhr-255, madd-3, dhs-13, isp-1, islo-1, ymel-1, fbxa-83, mml-1, W05H9.4, tba-1, cox-5B, rbmx-2, C30B5.2, nhr-135, lam-1, W03F8.4,
apa-2, Y38F2AR.12, wah-1, H18N23.2, clec-12, F26A3.4, sgt-1, btbd-10, lin-46, R186.8, R186.3, nhr-64, hsp-90, C47E8.4, C47E8.11, F09F7.6, xnp-1, rbpl-1, kle-2, ets-5, C29E4.12, aqp-9, syd-2, smk-1, C55C3.8,
peb-1, col-85, pgap-1, ima-1, dvc-1, F20D12.12, gln-3, vig-1, dnbp-1, aakb-1, nhr-85, C33A12.3, sec-24.1, hrpr-1, grk-1, K11D2.4, F19C6.2, dnj-9, slc-17.2, T10B5.3, wht-3, har-1, sde-2, Y71G12B.31, M02F4.2,
unc-112, mfap-1, jhdm-1, mog-7, sys-1, ZK154.6, ZK154.5, wrt-5, pafo-1, frm-7, F36A2.7, phb-2, tatn-1, otub-2, nuc-1, czw-1, atg-2, gpb-1, agt-2, F44E5.17, F09E5.3, clec-9, jmjd-2, cnp-3, F16B12.4
